Organism: Homo sapiens
Source: TransmiR v3, ChIP-seq

Level 1: binding at a predicted promoter (319):
hsa-mir-670, hsa-mir-326, hsa-mir-4521, hsa-mir-663a, hsa-mir-7112, hsa-mir-146b, hsa-mir-3154, hsa-mir-28, hsa-mir-26a-2, hsa-mir-874, hsa-mir-3913-1, hsa-mir-624, hsa-mir-12136, hsa-mir-6829, hsa-mir-6080, hsa-mir-125a, hsa-mir-7114, hsa-mir-619, hsa-mir-1538, hsa-mir-429, hsa-mir-3976, hsa-mir-4785, hsa-mir-1305, hsa-mir-3648-1, hsa-mir-4772,
hsa-mir-5690, hsa-mir-3619, hsa-mir-4726, hsa-mir-99b, hsa-mir-1268b, hsa-mir-181c, hsa-mir-3679, hsa-mir-629, hsa-mir-125b-1, hsa-mir-10400, hsa-mir-7845, hsa-mir-1258, hsa-mir-1271, hsa-mir-6724-4, hsa-mir-1972-2, hsa-mir-6799, hsa-mir-4656, hsa-mir-24-1, hsa-mir-3132, hsa-mir-606, hsa-mir-11400, hsa-mir-6129, hsa-mir-4440, hsa-mir-6510, hsa-mir-9898,
hsa-mir-6506, hsa-mir-2117, hsa-mir-4683, hsa-mir-3196, hsa-mir-10394, hsa-mir-12122, hsa-mir-219a-1, hsa-mir-12124, hsa-mir-3186, hsa-mir-5698, hsa-mir-3180-3, hsa-mir-1843, hsa-mir-200a, hsa-mir-1284, hsa-mir-6823, hsa-mir-613, hsa-mir-4709, hsa-mir-6746, hsa-mir-4513, hsa-mir-5093, hsa-mir-29b-2, hsa-mir-7849, hsa-mir-6125, hsa-mir-1247, hsa-mir-5696,
hsa-mir-1273h, hsa-mir-4795, hsa-mir-30a, hsa-mir-2355, hsa-mir-1972-1, hsa-mir-6730, hsa-mir-1233-2, hsa-mir-550a-3, hsa-mir-330, hsa-mir-141, hsa-mir-618, hsa-mir-4793, hsa-mir-548aw, hsa-mir-6073, hsa-mir-26b, hsa-mir-4770, hsa-mir-4499, hsa-mir-3183, hsa-mir-2861, hsa-mir-548o, hsa-mir-4645, hsa-mir-6893, hsa-mir-6729, hsa-mir-29c, hsa-let-7a-3,
hsa-mir-3143, hsa-mir-5693, hsa-mir-2115, hsa-mir-708, hsa-mir-4422, hsa-mir-451a, hsa-mir-182, hsa-mir-3180-1, hsa-mir-6859-2, hsa-mir-4310, hsa-mir-3180-2, hsa-mir-1184-1, hsa-mir-1976, hsa-mir-27b, hsa-mir-4514, hsa-mir-132, hsa-mir-4732, hsa-mir-371b, hsa-mir-4439, hsa-mir-4733, hsa-mir-4773-2, hsa-mir-3921, hsa-mir-4256, hsa-mir-1229, hsa-mir-6757,
hsa-mir-5692c-2, hsa-mir-3184, hsa-mir-4289, hsa-mir-5579, hsa-mir-5186, hsa-mir-6724-1, hsa-mir-548aa-2, hsa-mir-199b, hsa-mir-548h-2, hsa-mir-4660, hsa-mir-1913, hsa-mir-4420, hsa-mir-4632, hsa-mir-3945, hsa-mir-3178, hsa-mir-3150b, hsa-mir-3190, hsa-mir-3648-2, hsa-mir-6717, hsa-mir-6716, hsa-mir-10396a, hsa-mir-4655, hsa-mir-3688-2, hsa-mir-4784, hsa-mir-129-2,
hsa-mir-3661, hsa-mir-548z, hsa-mir-6081, hsa-let-7a-2, hsa-mir-4298, hsa-mir-4474, hsa-mir-135a-1, hsa-mir-130b, hsa-mir-4260, hsa-mir-617, hsa-mir-6875, hsa-mir-6089-1, hsa-mir-100, hsa-mir-5004, hsa-mir-3198-2, hsa-mir-551b, hsa-mir-6736, hsa-mir-92b, hsa-mir-4321, hsa-mir-6784, hsa-mir-548at, hsa-mir-11399, hsa-mir-4477a, hsa-mir-4710, hsa-mir-4505,
hsa-mir-7846, hsa-mir-6724-2, hsa-mir-5003, hsa-mir-3960, hsa-mir-4678, hsa-mir-9-1, hsa-mir-555, hsa-mir-1200, hsa-mir-6755, hsa-mir-6724-3, hsa-mir-6529, hsa-mir-7854, hsa-mir-7-3, hsa-mir-1302-3, hsa-mir-6889, hsa-mir-3188, hsa-mir-301b, hsa-mir-1302-2, hsa-mir-11401, hsa-mir-582, hsa-mir-5188, hsa-mir-6504, hsa-mir-4304, hsa-mir-4638, hsa-mir-4674,
hsa-mir-649, hsa-mir-320b-2, hsa-mir-1244-2, hsa-mir-7852, hsa-mir-4654, hsa-mir-4667, hsa-mir-23b, hsa-mir-548s, hsa-mir-200b, hsa-mir-651, hsa-mir-4763, hsa-mir-12130, hsa-mir-10393, hsa-mir-151a, hsa-mir-12119, hsa-mir-579, hsa-mir-3913-2, hsa-mir-144, hsa-mir-10396b, hsa-mir-5088, hsa-mir-4680, hsa-mir-4736, hsa-mir-3908, hsa-mir-3137, hsa-mir-6511a-2,
hsa-mir-1231, hsa-mir-6883, hsa-mir-9903, hsa-mir-4706, hsa-mir-6791, hsa-mir-3139, hsa-mir-33b, hsa-mir-632, hsa-mir-4699, hsa-mir-200c, hsa-mir-607, hsa-mir-5087, hsa-mir-556, hsa-mir-5704, hsa-mir-3605, hsa-mir-6876, hsa-mir-887, hsa-mir-6777, hsa-mir-4734, hsa-mir-1183, hsa-mir-6798, hsa-mir-10392, hsa-mir-3200, hsa-mir-4688, hsa-mir-6770-2,
hsa-mir-4728, hsa-mir-4302, hsa-mir-4432, hsa-mir-5692b, hsa-mir-10522, hsa-mir-5010, hsa-mir-10397, hsa-mir-4425, hsa-mir-564, hsa-mir-4796, hsa-mir-5684, hsa-mir-7706, hsa-mir-4522, hsa-mir-4703, hsa-mir-339, hsa-mir-4472-2, hsa-mir-5191, hsa-mir-1302-10, hsa-mir-4754, hsa-mir-4437, hsa-mir-4515, hsa-mir-4672, hsa-mir-4487, hsa-mir-4442, hsa-mir-759,
hsa-mir-133a-2, hsa-mir-4669, hsa-mir-1-1, hsa-mir-128-2, hsa-mir-4530, hsa-mir-4441, hsa-mir-3649, hsa-mir-12128, hsa-mir-1208, hsa-mir-6077, hsa-mir-4276, hsa-mir-8085, hsa-mir-6796, hsa-mir-6813, hsa-let-7b, hsa-mir-181d, hsa-mir-8075, hsa-mir-6773, hsa-mir-3155b, hsa-mir-10401, hsa-mir-760, hsa-mir-5787, hsa-mir-6863, hsa-mir-3942, hsa-mir-568,
hsa-mir-551a, hsa-mir-1303, hsa-mir-4761, hsa-mir-661, hsa-mir-10526, hsa-mir-5584, hsa-mir-5194, hsa-let-7e, hsa-mir-4746, hsa-mir-3159, hsa-mir-4471, hsa-mir-197, hsa-mir-6862-2, hsa-mir-4457, hsa-mir-10399, hsa-mir-2467, hsa-mir-4496, hsa-mir-6887, hsa-mir-4473

Level 2: binding at a promoter supported by high-throughput data (371):
hsa-mir-3146, hsa-mir-4727, hsa-mir-1281, hsa-mir-4775, hsa-mir-6851, hsa-mir-5585, hsa-let-7f-2, hsa-mir-324, hsa-mir-548d-1, hsa-mir-150, hsa-mir-1304, hsa-mir-218-1, hsa-mir-3618, hsa-mir-5091, hsa-mir-126, hsa-mir-658, hsa-mir-1302-5, hsa-mir-423, hsa-mir-6859-1, hsa-mir-3138, hsa-mir-487b, hsa-mir-125b-2, hsa-mir-3680-2, hsa-mir-4651, hsa-mir-637,
hsa-mir-3615, hsa-mir-3651, hsa-mir-4658, hsa-mir-6514, hsa-mir-3917, hsa-mir-381, hsa-mir-4639, hsa-mir-30b, hsa-mir-486-1, hsa-mir-6881, hsa-mir-5096, hsa-mir-4677, hsa-mir-6855, hsa-mir-103a-1, hsa-mir-548al, hsa-mir-548a-3, hsa-mir-627, hsa-mir-3939, hsa-mir-3115, hsa-mir-452, hsa-mir-410, hsa-mir-4751, hsa-mir-4676, hsa-mir-1236, hsa-mir-320e,
hsa-mir-223, hsa-mir-1296, hsa-mir-616, hsa-mir-655, hsa-mir-3189, hsa-mir-769, hsa-mir-640, hsa-mir-3193, hsa-mir-6864, hsa-mir-3128, hsa-mir-299, hsa-mir-4648, hsa-mir-6816, hsa-mir-6775, hsa-mir-6803, hsa-mir-6771, hsa-mir-6866, hsa-mir-665, hsa-mir-224, hsa-mir-576, hsa-mir-6856, hsa-mir-4668, hsa-mir-6781, hsa-mir-3160-1, hsa-mir-493,
hsa-mir-1273c, hsa-mir-5090, hsa-mir-3654, hsa-mir-647, hsa-mir-1908, hsa-mir-27a, hsa-mir-20a, hsa-mir-4786, hsa-mir-5047, hsa-mir-6780b, hsa-mir-612, hsa-mir-762, hsa-mir-1291, hsa-mir-4449, hsa-mir-103a-2, hsa-mir-1278, hsa-mir-6807, hsa-mir-4451, hsa-mir-379, hsa-mir-4435-1, hsa-mir-3155a, hsa-mir-636, hsa-mir-889, hsa-mir-6852, hsa-mir-877,
hsa-mir-19b-1, hsa-mir-376a-1, hsa-mir-6825, hsa-mir-589, hsa-mir-1292, hsa-mir-2116, hsa-mir-496, hsa-mir-376a-2, hsa-mir-6826, hsa-mir-656, hsa-mir-1226, hsa-mir-99a, hsa-mir-329-1, hsa-mir-98, hsa-mir-4721, hsa-mir-5702, hsa-mir-378e, hsa-mir-6758, hsa-mir-191, hsa-mir-431, hsa-mir-3133, hsa-mir-7848, hsa-mir-6770-3, hsa-mir-382, hsa-mir-578,
hsa-mir-485, hsa-mir-659, hsa-mir-6805, hsa-mir-3941, hsa-mir-7704, hsa-mir-6797, hsa-mir-4436b-2, hsa-mir-127, hsa-mir-4646, hsa-mir-1262, hsa-mir-758, hsa-mir-6754, hsa-mir-6831, hsa-mir-6079, hsa-mir-4779, hsa-mir-4518, hsa-mir-3121, hsa-mir-376b, hsa-mir-5695, hsa-mir-6865, hsa-mir-3153, hsa-mir-7-1, hsa-mir-3064, hsa-mir-539, hsa-mir-6827,
hsa-mir-30e, hsa-mir-6749, hsa-mir-22, hsa-mir-433, hsa-mir-761, hsa-mir-544a, hsa-mir-765, hsa-mir-4312, hsa-mir-4738, hsa-mir-4482, hsa-let-7g, hsa-mir-5089, hsa-mir-5009, hsa-mir-369, hsa-mir-370, hsa-mir-6847, hsa-mir-6840, hsa-mir-425, hsa-mir-3607, hsa-mir-300, hsa-mir-940, hsa-mir-3163, hsa-mir-380, hsa-mir-6789, hsa-mir-3177,
hsa-mir-487a, hsa-mir-4459, hsa-mir-711, hsa-mir-4644, hsa-mir-4666a, hsa-mir-6719, hsa-mir-6750, hsa-mir-614, hsa-mir-6751, hsa-mir-5094, hsa-mir-30c-1, hsa-mir-4523, hsa-mir-6859-3, hsa-mir-1287, hsa-mir-4444-1, hsa-mir-323a, hsa-mir-1227, hsa-mir-181b-2, hsa-mir-376c, hsa-mir-644a, hsa-mir-4511, hsa-mir-3922, hsa-mir-6819, hsa-mir-3940, hsa-mir-337,
hsa-mir-548e, hsa-mir-6869, hsa-mir-4657, hsa-mir-1248, hsa-mir-101-2, hsa-mir-107, hsa-mir-3165, hsa-mir-4745, hsa-mir-548ar, hsa-mir-1185-1, hsa-mir-4467, hsa-mir-6738, hsa-mir-329-2, hsa-mir-6513, hsa-mir-6835, hsa-mir-432, hsa-mir-4498, hsa-mir-4485, hsa-mir-4512, hsa-mir-136, hsa-mir-3140, hsa-mir-8077, hsa-mir-6770-1, hsa-mir-411, hsa-mir-3652,
hsa-let-7f-1, hsa-mir-6743, hsa-mir-4526, hsa-mir-7847, hsa-mir-1238, hsa-mir-6772, hsa-mir-4673, hsa-mir-3119-2, hsa-mir-6850, hsa-mir-21, hsa-mir-4461, hsa-mir-6892, hsa-mir-6732, hsa-mir-3157, hsa-mir-1185-2, hsa-mir-4453, hsa-mir-550a-1, hsa-mir-4434, hsa-mir-33a, hsa-mir-377, hsa-mir-1306, hsa-mir-6854, hsa-mir-3655, hsa-mir-3620, hsa-mir-6878,
hsa-mir-23a, hsa-mir-1193, hsa-mir-654, hsa-mir-148b, hsa-mir-92a-1, hsa-mir-4781, hsa-mir-6726, hsa-mir-6783, hsa-mir-922, hsa-mir-7976, hsa-mir-2278, hsa-mir-6821, hsa-mir-6741, hsa-mir-548ac, hsa-mir-495, hsa-mir-541, hsa-mir-6853, hsa-mir-19a, hsa-mir-550a-2, hsa-mir-7855, hsa-mir-3142, hsa-mir-6515, hsa-mir-4769, hsa-let-7a-1, hsa-mir-6824,
hsa-mir-3662, hsa-mir-3684, hsa-mir-6848, hsa-mir-4448, hsa-mir-621, hsa-mir-6804, hsa-mir-7111, hsa-mir-1197, hsa-mir-6802, hsa-mir-581, hsa-mir-3150a, hsa-mir-4762, hsa-mir-4782, hsa-mir-6874, hsa-mir-7109, hsa-mir-8086, hsa-mir-623, hsa-mir-630, hsa-mir-1288, hsa-mir-491, hsa-mir-412, hsa-mir-668, hsa-mir-6516, hsa-mir-1539, hsa-mir-6779,
hsa-mir-4777, hsa-mir-671, hsa-mir-4470, hsa-mir-494, hsa-mir-6764, hsa-mir-30d, hsa-mir-4804, hsa-mir-7705, hsa-mir-320a, hsa-mir-6748, hsa-mir-558, hsa-mir-4771-2, hsa-mir-543, hsa-mir-134, hsa-mir-24-2, hsa-mir-6512, hsa-mir-6787, hsa-mir-4663, hsa-mir-6753, hsa-mir-4685, hsa-mir-6776, hsa-mir-3680-1, hsa-mir-5001, hsa-mir-6502, hsa-mir-770,
hsa-mir-18a, hsa-mir-6844, hsa-mir-6843, hsa-mir-155, hsa-mir-3136, hsa-mir-1825, hsa-mir-4723, hsa-mir-323b, hsa-let-7i, hsa-mir-580, hsa-mir-554, hsa-mir-1302-4, hsa-mir-3690-1, hsa-mir-4730, hsa-mir-3909, hsa-mir-6762, hsa-mir-3912, hsa-mir-1914, hsa-let-7d, hsa-mir-5190, hsa-mir-181a-2, hsa-mir-4308, hsa-mir-6728, hsa-mir-7974, hsa-mir-6511a-1,
hsa-mir-17, hsa-mir-3614, hsa-mir-6882, hsa-mir-154, hsa-mir-3944, hsa-mir-6766, hsa-mir-409, hsa-mir-937, hsa-mir-4435-2, hsa-mir-4480, hsa-mir-3667, hsa-mir-3677, hsa-mir-4755, hsa-mir-4489, hsa-mir-4720, hsa-mir-5697, hsa-mir-146a, hsa-mir-628, hsa-mir-1244-1, hsa-let-7c, hsa-mir-6832

Transcription factor: SMAD2 (SMAD family member 2)
